Upper layer cortical neuron, Cortex
Homo sapiens, CellMarker 2.0

Papers: Human ALS/FTD brain organoid slice cultures display distinct early astrocyte and targetable neuronal pathology. Nature neuroscience 2021 (PMID 34675437)
Tissue: Cortex
Condition: normal

Marker genes (1):
- SATB2 (SATB homeobox 2): experiment (PMID 34675437)
